Organism: Xenopus tropicalis
Source: Gene Ontology annotations
Aspect: biological process
Evidence codes: IBA biological aspect of ancestor

Genes annotated directly (3):
- amacr (alpha-methylacyl-CoA racemase): involved in, IBA
- slc27a2 (solute carrier family 27 (fatty acid transporter), member 2): involved in, IBA
- slc27a3 (solute carrier family 27 member 3): involved in, IBA

Further genes annotated to more specific terms (6):
- cyp39a1 (cytochrome P450 family 39 subfamily A member 1)
- cyp7b1 (cytochrome P450 family 7 subfamily B member 1)
- akr1d1 (aldo-keto reductase family 1, member D1)
- cyp7a1 (cytochrome P450 family 7 subfamily A member 1)
- osbpl3 (oxysterol binding protein like 3)
- osbpl6 (oxysterol binding protein like 6)

GO term: bile acid metabolic process
The chemical reactions and pathways involving bile acids, a group of steroid carboxylic acids occurring in bile, where they are present as the sodium salts of their amides with glycine or taurine.
Identifier: GO:0008206
Synonyms: bile acid metabolism
Parent terms: is a steroid metabolic process; is a monocarboxylic acid metabolic process
Child terms with annotated genes: bile acid biosynthetic process (6)
